# autosomal dominant sensory ataxia 1

Organism: Rattus norvegicus
Source: Alliance of Genome Resources disease annotations
Evidence codes: IEA electronic annotation

A hereditary ataxia characterized by gait difficulty and instability especially in dark conditions resulting from sensory loss in the extremities and without cerebellar involvement that has material basis in heterozygous mutations in the RNF170 gene on chromosome 8.

Associated genes (1):
- Rnf170 (ring finger protein 170): implicated via orthology, IEA based on RNF170 (Hsa)

Identifier: DOID:0111170
Synonyms: ADSA; SNAX1
Parent terms: is a autosomal dominant disease; is a hereditary ataxia
